ztf-28 (C2H2-type domain-containing protein) (part 1 of 3)
Caenorhabditis elegans, TF2DNA, genes with a predicted binding site upstream

Predicted targets (8130):
21ur-13999, 21ur-14670, 21ur-14777, 21ur-14916, 21ur-15312, 21ur-15319, 21ur-15455, 21ur-181, 21ur-2108, 21ur-4153, 2RSSE.2, aagr-2, aaim-1, aak-1, aakg-3, aakg-4, aars-1, aars-2, aass-1, aat-2, aat-3, aat-4, aat-5, aat-6, aat-9,
aatf-1, abcf-3, abf-1, abhd-11.1, abhd-14, abhd-3.1, abi-1, abl-1, abtm-1, abts-1, abts-3, abu-12, abu-14, abu-15, abu-2, abu-4, abu-5, abu-9, AC7.3, AC8.10, AC8.12, AC8.3, AC8.7, acbp-1, acbp-8,
acc-3, acd-1, acd-2, acdh-11, acdh-13, acdh-3, acdh-5, acds-10, ace-1, ace-2, ace-4, acin-1, acl-11, acl-3, acl-8, acly-1, acly-2, acn-1, acox-1.3, acp-1, acp-2, acp-6, acr-15, acr-16, acr-18,
acr-20, acr-6, acr-8, acs-11, acs-17, acs-18, acs-2, acs-21, acs-24, acs-6, acy-1, ada-2, adal-1, adbp-1, add-2, adh-1, adh-5, adr-2, ads-1, adt-3, aex-1, aex-2, aff-1, afmd-2, age-1,
agmo-1, agns-1, AH9.6, ahr-1, ain-1, ain-2, air-1, akap-17A, akt-2, aldo-1, alg-1, alg-2, alg-4, alg-5, algn-1, algn-10, algn-13, algn-3, algn-5, algn-8, alh-1, alh-10, alh-3, alh-5, alh-6,
alh-7, alh-8, alkb-7, alr-1, aman-2, amn-1, ampd-1, amph-1, amt-1, amx-3, anc-1, ani-3, anmt-3, anoh-2, anr-11, ant-1.1, ant-1.4, aos-1, apb-3, apc-10, apc-17, apd-3, ape-1, apg-1, aph-2,
appg-1, apr-1, aprt-1, aps-2, apt-9, apx-1, aqp-11, aqp-4, aqp-5, aqp-6, aqp-9, arc-1, ard-1, arf-1, arf-5, arg-1, argk-1, ari-1.2, arl-13, arl-3, arl-6, arp-6, arr-1, arrd-1, arrd-11,
arrd-13, arrd-16, arrd-22, arrd-28, arrd-6, arrd-7, arrd-9, arx-1, arx-3, arx-5, asah-2, ascc-1, asd-1, asg-1, asg-2, asic-1, asp-1, asp-12, asp-14, asp-19, asp-2, asp-3, asp-5, asp-6, asp-7,
asp-8, asp-9, asps-1, atad-3, ate-1, atf-2, atf-8, atg-10, atg-13, atg-16.2, atg-7, atg-9, atgp-1, ath-1, athp-1, athp-3, atic-1, atl-1, atm-1, atn-1, atp-2, atp-5, attf-3, ave-1, avr-14,
avr-15, axl-1, B0001.4, B0001.5, B0001.7, B0001.8, B0024.15, B0024.4, B0025.5, B0034.4, B0035.15, B0035.18, B0035.21, B0205.10, B0205.12, B0205.5, B0205.8, B0207.1, B0207.10, B0207.11, B0207.5, B0207.9, B0212.3, B0212.6, B0218.5,
B0218.7, B0222.1, B0222.10, B0222.11, B0238.13, B0238.15, B0244.11, B0244.15, B0244.4, B0244.6, B0244.7, B0250.8, B0252.1, B0252.5, B0261.6, B0261.8, B0273.115, B0280.9, B0281.3, B0303.16, B0303.4, B0310.2, B0334.10, B0334.13, B0334.20,
B0336.7, B0379.1, B0379.6, B0379.7, B0391.3, B0393.5, B0395.3, B0403.5, B0410.1, B0416.2, B0416.4, B0432.11, B0432.8, B0432.9, B0496.1, B0496.2, B0496.6, B0507.1, B0507.3, B0507.7, B0511.11, B0511.12, B0511.2, B0511.6, B0513.4,
B0545.4, B0546.3, B0546.4, B0554.4, B0554.7, B0563.18, B0563.5, B0563.6, bag-1, bah-2, bas-1, bath-15, bath-20, bath-27, bath-30, bath-31, bath-39, bath-41, bath-43, bbs-1, bbs-8, bbs-9, bca-2, bcat-1, bcf-1,
bckd-1A, bcl-11, bcmo-2, bed-2, ben-1, best-10, best-19, best-2, best-22, best-25, best-26, best-3, best-4, bgal-1, bgnt-1.3, bgnt-1.4, bgnt-1.6, bgnt-1.7, bicd-1, bigr-1, bkip-1, bli-1, bli-2, bli-5, bli-6,
bltp-2, bmk-1, bop-1, bra-1, brc-1, brd-1, bre-2, bre-3, bre-4, bre-5, btb-16, btb-17, btb-19, btb-2, btb-21, btb-3, btb-4, btb-9, btf-1, bub-1, bud-13, bus-1, bus-10, bus-17, bus-22,
bus-24, bus-28, bus-5, bus-6, bus-8, byn-1, C01A2.1, C01A2.2, C01A2.9, C01B4.6, C01B7.5, C01C4.2, C01F1.5, C01F1.6, C01G10.14, C01G10.15, C01G10.17, C01G10.18, C01G10.6, C01G6.2, C01G8.1, C02B10.6, C02B8.3, C02B8.7, C02D5.4,
C02E7.8, C02F5.12, C02F5.3, C02H6.1, C02H6.3, C03A3.1, C03A3.2, C03B1.3, C03B1.4, C03B1.6, C03B1.7, C03B1.9, C03C10.7, C03C10.9, C03C11.1, C03E10.3, C03F11.2, C03G6.17, C03G6.6, C03H5.4, C03H5.6, C03H5.9, C04A11.5, C04A2.15, C04B4.5,
C04E12.5, C04E12.6, C04E6.7, C04F12.12, C04F12.7, C04F12.8, C04F5.2, C04F5.8, C04F6.7, C04G2.5, C04G6.11, C04G6.13, C04G6.6, C04H4.1, C04H5.1, C05B5.11, C05B5.12, C05B5.16, C05B5.17, C05C10.5, C05C10.8, C05C12.1, C05C12.5, C05C9.1, C05C9.2,
C05C9.3, C05D10.4, C05D11.5, C05D12.1, C05D12.2, C05D9.3, C05E11.2, C05E11.6, C05E4.7, C06A1.3, C06A5.12, C06A5.2, C06A6.4, C06A6.7, C06B3.7, C06B8.11, C06B8.2, C06B8.3, C06B8.7, C06C3.3, C06C3.7, C06C6.1, C06C6.6, C06E1.1, C06E2.2,
C06E2.5, C06E4.1, C06E7.2, C06E7.4, C06G1.1, C06G1.5, C06G4.4, C06H5.12, C06H5.8, C07A12.18, C07A4.3, C07A9.10, C07A9.12, C07A9.13, C07A9.9, C07B5.6, C07D10.1, C07E3.10, C07E3.8, C07F11.2, C07H4.1, C07H6.2, C07H6.9, C08A9.3, C08B11.9,
C08B6.11, C08B6.2, C08B6.6, C08E3.15, C08E8.11, C08E8.2, C08E8.6, C08E8.9, C08F1.10, C08F1.11, C08F1.8, C08F11.1, C08F11.13, C08F11.7, C08F8.3, C08G5.1, C08G5.3, C08G5.6, C08G5.7, C08G9.1, C09D4.1, C09D4.4, C09E7.4, C09E7.5, C09E7.9,
C09E8.1, C09F9.2, C09G1.2, C09G4.4, C09G9.3, C09H10.9, C09H5.7, C10A4.1, C10A4.2, C10A4.3, C10A4.4, C10A4.9, C10B5.3, C10C5.3, C10C5.4, C10F3.7, C10G11.1, C10G11.6, C10G11.8, C10G8.2, C10G8.4, C10H11.7, C11D2.4, C11E4.8, C11H1.5,
C12D12.1, C12D12.4, C12D5.4, C12D5.9, C12D8.13, C13A2.10, C13A2.9, C13F10.6, C13G3.1, C13G5.2, C14A11.2, C14A11.5, C14A11.6, C14A11.9, C14A4.12, C14A4.9, C14A6.12, C14B9.2, C14B9.3, C14C10.1, C14C11.2, C14C11.4, C14E2.1, C14E2.5, C14E2.7,
C15A11.4, C15B12.1, C15B12.9, C15C6.2, C15C7.4, C15C7.6, C15C8.4, C15C8.5, C15C8.8, C15F1.5, C15H7.4, C16A11.2, C16A11.5, C16A3.5, C16C10.13, C16C10.4, C16C10.8, C16C10.9, C16C4.17, C16C8.11, C16C8.14, C16C8.17, C16C8.20, C16C8.22, C16C8.7,
C16C8.9, C16D6.3, C16D9.4, C16D9.8, C16E9.1, C16H3.3, C17A2.3, C17B7.12, C17B7.3, C17B7.8, C17C3.11, C17C3.13, C17C3.24, C17C3.3, C17D12.9, C17E4.10, C17E4.19, C17E7.4, C17E7.9, C17F3.1, C17F4.12, C17F4.2, C17G10.1, C17G10.7, C17H1.2,
C17H11.1, C17H11.2, C17H11.6, C17H12.10, C17H12.12, C17H12.2, C18A3.11, C18A3.7, C18B10.6, C18B2.3, C18C4.5, C18C4.7, C18D11.3, C18D11.7, C18D4.8, C18E9.7, C18E9.8, C18E9.9, C18F10.2, C18F10.9, C18G1.8, C18H2.2, C18H2.4, C18H2.5, C18H7.1,
C18H7.12, C18H7.14, C18H7.4, C18H7.6, C23F12.3, C23G10.10, C23G10.7, C23H5.11, C23H5.12, C23H5.8, C24A11.2, C24A11.5, C24A3.1, C24A3.2, C24A8.5, C24A8.6, C24B5.4, C24B9.3, C24D10.2, C24D10.4, C24D10.6, C24F3.2, C24G6.8, C24H10.2, C24H11.1,
C24H11.2, C24H11.5, C24H12.2, C24H12.4, C24H12.6, C25A11.1, C25A11.10, C25A8.5, C25B8.8, C25E10.5, C25F9.11, C25F9.13, C25F9.5, C25F9.6, C25G4.7, C25G4.8, C25G6.3, C25H3.16, C25H3.7, C26B2.7, C26B9.6, C26C6.10, C26C6.6, C26C6.8, C26D10.3,
C26D10.6, C26D10.7, C26E1.1, C26E1.2, C26E6.1, C26F1.1, C27A2.8, C27A7.3, C27B7.6, C27B7.7, C27C7.7, C27D6.1, C27D6.11, C27D6.3, C27D8.2, C27D8.3, C27D8.4, C27F2.7, C27H5.2, C27H6.8, C28D4.10, C28F5.1, C28G1.10, C28H8.3, C28H8.7,
C29E4.10, C29E4.13, C29E4.15, C29F3.3, C29F5.8, C29F7.1, C29F7.2, C29F9.12, C29F9.5, C29F9.8, C29F9.9, C29G2.2, C29G2.3, C29G2.6, C30A5.10, C30A5.16, C30A5.4, C30B5.6, C30E1.4, C30E1.6, C30E1.7, C30E1.8, C30F12.2, C30F12.5, C30F2.2,
C30F8.3, C30G7.4, C30G7.5, C30H6.12, C30H6.8, C31B8.16, C31H2.14, C31H5.1, C31H5.4, C31H5.6, C32A9.1, C32B5.13, C32B5.6, C32D5.10, C32D5.14, C32D5.4, C32D5.8, C32E12.4, C32E8.12, C32H11.11, C32H11.3, C33A12.4, C33B4.2, C33B4.4, C33C12.1,
C33C12.4, C33D9.10, C33D9.6, C33E10.1, C33E10.6, C33F10.1, C33F10.11, C33G3.4, C33G3.6, C33H5.1, C34B2.11, C34B2.9, C34C12.6, C34C12.7, C34C12.8, C34D1.4, C34E11.2, C34E11.7, C34F11.1, C34F11.2, C34F11.8, C34F6.1, C34F6.7, C34F6.9, C34H4.1,
C34H4.2, C34H4.5, C35A11.2, C35A5.10, C35B1.2, C35B1.8, C35B1.9, C35C5.10, C35C5.8, C35D10.1, C35D10.10, C35D10.3, C35D10.5, C35D10.7, C35D6.3, C35E7.10, C35E7.11, C35E7.3, C35E7.6, C36A4.4, C36B1.11, C36B7.3, C36B7.5, C36C5.15, C36C9.5,
C36E6.2, C37A5.11, C37C3.1, C37C3.10, C37C3.11, C37C3.9, C37E2.2, C37E2.3, C37H5.14, C37H5.5, C38C10.3, C38C3.4, C38C6.3, C38H2.2, C39B10.1, C39B10.3, C39B10.4, C39B10.7, C39E9.12, C39E9.7, C39F7.1, C39F7.5, C39H7.4, C40A11.2, C40A11.3,
C40A11.7, C40H1.8, C40H1.9, C40H5.7, C41D11.3, C41G6.13, C41H7.1, C42C1.3, C43D7.4, C43D7.8, C43E11.12, C43E11.9, C43F9.11, C43H6.4, C43H6.6, C44B11.6, C44B12.3, C44B12.9, C44B7.11, C44B7.5, C44C1.1, C44C1.6, C44C10.15, C44C10.5, C44C10.6,
C44C10.7, C44E4.5, C44H4.8, C45B11.2, C45B2.3, C45E5.1, C45G9.12, C45G9.14, C45G9.4, C45G9.6, C45G9.9, C45H4.14, C45H4.18, C46A5.1, C46A5.4, C46A5.6, C46C11.4, C46C2.2, C46C2.3, C46E10.2, C46E10.8, C46E10.9, C46F11.6, C46H11.1, C46H11.10,
C46H11.6, C46H3.1, C46H3.2, C46H3.3, C47A4.1, C47A4.3, C47A4.5, C47B2.2, C47B2.9, C47E12.14, C47F8.5, C47F8.6, C47F8.7, C47G2.3, C48B4.12, C48B4.6, C48B4.7, C48E7.6, C48E7.7, C49A1.10, C49A9.1, C49A9.2, C49A9.3, C49A9.6, C49A9.9,
C49C3.10, C49C3.11, C49C3.15, C49C3.20, C49C3.21, C49C3.6, C49C3.7, C49C8.1, C49C8.3, C49C8.6, C49F5.3, C49F8.1, C49G7.10, C49G7.6, C49H3.12, C49H3.16, C50A2.3, C50A2.7, C50B6.1, C50B6.3, C50B6.7, C50B6.9, C50B8.4, C50B8.5, C50B8.6,
C50D2.2, C50E10.1, C50E10.2, C50E3.15, C50E3.2, C50E3.6, C50E3.7, C50E3.9, C50F2.2, C50F2.5, C50F4.16, C50F7.5, C50H2.4, C50H2.5, C50H2.7, C51E3.6, C51E3.9, C52A10.3, C52A11.5, C52B11.5, C52B9.8, C52E2.3, C52G5.2, C52G5.3, C53A5.17,
C53B7.2, C53B7.3, C53B7.6, C53C11.1, C53C11.2, C53C11.5, C53C7.3, C53D5.1, C53D6.10, C53D6.5, C53H9.2, C54A12.3, C54C6.7, C54C8.3, C54C8.4, C54D10.10, C54D10.13, C54D10.3, C54D10.4, C54D10.5, C54E10.1, C54E10.8, C54E4.4, C54E4.5, C54F6.15,
C54F6.5, C54F6.6, C54G10.1, C54G4.7, C54G4.9, C54G6.2, C54G6.3, C54G7.1, C54H2.4, C55A1.15, C55A6.3, C55A6.6, C55A6.7, C55B6.1, C55B6.4, C55B7.10, C55C3.1, C55C3.4, C55C3.6, C55C3.7, C55C3.8, C56A3.4, C56A3.5, C56C10.11, C56C10.9,
C56E10.3, C56E6.4, C56G2.15, C56G2.4, C56G2.9, C56G7.2, caap-1, cab-1, cah-3, cah-4, cah-5, cah-6, cal-2, cal-3, cal-6, cal-8, camt-1, cank-26, capa-1, car-1, casc-3, cash-1, casy-1, cat-4, catp-6,
cav-2, cbd-1, cbl-1, cbp-2, cbp-3, cbpl-1, cbs-2, CC8.1, CC8.2, CC8.3, ccar-1, ccb-1, ccb-2, ccch-5, ccdc-149, ccdc-47, ccep-135, cchl-1, ccm-2, ccpp-6, cct-1, cct-3, cct-5, cct-7, cct-8,
CD4.1, CD4.8, cdc-25.1, cdc-25.2, cdc-37, cdc-48.1, cdc-6, cdc-7, cdd-2, cdf-1, cdgs-1, cdh-12, cdh-4, cdh-7, cdh-8, cdk-2, cdk-5, cdk-7, cdkr-3, cdo-1, cdr-1, cdr-2, cdr-4, CE7X_3.2, cebp-1,
cec-2, cec-8, ced-10, ced-3, ced-4, ced-5, ced-8, ceeh-2, ceh-1, ceh-12, ceh-13, ceh-17, ceh-19, ceh-2, ceh-20, ceh-21, ceh-22, ceh-24, ceh-30, ceh-31, ceh-33, ceh-40, ceh-45, ceh-48, ceh-5,
ceh-51, ceh-57, ceh-63, ceh-7, ceh-75, ceh-8, ceh-81, ceh-82, ceh-86, ceh-87, ceh-9, ceh-92, cel-1, cept-1, ces-2, cest-1.1, cest-1.2, cest-13, cest-17, cest-19, cest-28, cest-32, cest-33, cest-34, cest-6,
cest-7, cex-2, cey-1, cey-2, cey-3, cey-4, cfap-20, cfap-36, cgt-3, cha-1, chc-1, chdp-1, che-1, che-10, che-3, chil-10, chil-12, chil-16, chil-21, chil-26, chil-8, chin-1, chl-1, chn-1, chp-1,
chpf-1, chpf-2, chs-2, cht-3, chtb-3, chts-1, cids-1, cif-1, cil-7, cisd-1, cisd-3.1, cisd-3.2, ckb-3, ckc-1, cki-1, cks-1, cky-1, clc-1, clc-10, clc-11, clc-14, clc-15, clc-18, clc-21, clc-23,
clc-24, clc-26, clc-27, clc-28, clc-32, clc-7, clc-9, cld-1, clec-10, clec-100, clec-103, clec-104, clec-105, clec-106, clec-107, clec-109, clec-111, clec-112, clec-115, clec-116, clec-117, clec-119, clec-12, clec-120, clec-121,
clec-122, clec-125, clec-126, clec-127, clec-13, clec-131, clec-132, clec-133, clec-135, clec-139, clec-141, clec-142, clec-144, clec-146, clec-149, clec-15, clec-158, clec-159, clec-164, clec-166, clec-167, clec-168, clec-169, clec-171, clec-172,
clec-173, clec-174, clec-178, clec-179, clec-18, clec-180, clec-181, clec-182, clec-183, clec-187, clec-188, clec-189, clec-19, clec-193, clec-196, clec-198, clec-2, clec-20, clec-203, clec-204, clec-206, clec-207, clec-208, clec-21, clec-211,
clec-213, clec-214, clec-216, clec-218, clec-223, clec-224, clec-231, clec-234, clec-238, clec-244, clec-25, clec-253, clec-255, clec-259, clec-26, clec-264, clec-265, clec-266, clec-28, clec-29, clec-34, clec-36, clec-39, clec-4, clec-40,
clec-41, clec-42, clec-43, clec-45, clec-46, clec-48, clec-49, clec-5, clec-50, clec-51, clec-52, clec-54, clec-55, clec-56, clec-57, clec-58, clec-6, clec-61, clec-62, clec-63, clec-64, clec-65, clec-67, clec-7, clec-72,
clec-73, clec-74, clec-75, clec-76, clec-77, clec-80, clec-84, clec-86, clec-87, clec-91, clec-92, clh-1, clh-6, clic-1, cln-3.1, cln-3.2, clp-1, clp-2, clp-3, clp-8, clp-9, clpf-1, clpr-1, clpr-3, clpr-4,
clr-1, clsp-1, clx-1, cmt-1, cmtr-1, cnc-3, cnc-4, cnc-5, cnc-8, cng-2, cng-3, cni-1, cnnm-3, cnnm-4, cnp-2, cnp-3, cnt-2, coa-4, coa-6, cof-2, cog-1, cogc-2, cogc-3, cogc-5, cogc-6,
cogc-8, coh-1, col-10, col-107, col-109, col-113, col-116, col-118, col-120, col-122, col-125, col-132, col-138, col-139, col-14, col-149, col-151, col-153, col-154, col-156, col-157, col-163, col-167, col-17, col-172,
col-173, col-174, col-177, col-178, col-183, col-184, col-185, col-33, col-34, col-36, col-37, col-40, col-42, col-44, col-48, col-51, col-52, col-56, col-58, col-65, col-68, col-71, col-73, col-75, col-76,
col-77, col-79, col-83, col-84, col-86, col-88, col-91, col-96, col-97, col-98, col-99, comt-1, comt-2, copb-1, copd-1, copz-1, coq-1, coq-3, coq-4, coq-6, coq-8, cox-10, cox-11, cox-14, cox-15,
cox-5A, cox-6C, cox-7C, cpb-3, cpf-1, cpg-18, cpg-22, cpg-23, cpg-4, cpi-1, cpin-1, cpl-1, cpn-2, cpn-3, cpn-4, cpna-1, cpr-3, cpr-5, cpr-8, cps-6, cpsf-2, cpsf-4, cpt-1, cpt-6, cpz-2,
cri-1, cri-3, crls-1, crmb-1, crn-3, crn-5, crt-1, crtc-1, csc-1, csn-3, csn-4, csnk-1, csq-1, csr-1, ctbp-1, ctdh-1, ctg-1, ctg-2, ctl-1, ctl-2, ctnb-1, ctsa-1.2, ctsa-3.1, ctsa-4.1, ctsa-4.2,
cubn-1, cuc-1, cul-2, cul-3, cup-4, cup-5, cus-2, cut-1, cut-2, cut-3, cutl-14, cutl-17, cutl-18, cutl-19, cutl-21, cutl-23, cutl-24, cutl-26, cutl-28, cutl-3, cutl-6, cutl-7, cutl-8, cwn-2, cwp-1,
cwp-5, cya-1, cya-2, cyb-1, cyc-1, cyd-1, cyk-4, cyl-1, cyn-10, cyn-12, cyn-13, cyn-4, cyn-9, cyp-13A2, cyp-13B2, cyp-14A3, cyp-14A5, cyp-25A1, cyp-29A3, cyp-31A2, cyp-31A3, cyp-31A5, cyp-32A1, cyp-33A1, cyp-34A1,
cyp-34A6, cyp-34A9, cyp-35A2, cyp-35A4, cyp-35B3, cyp-36A1, cyp-37B1, cyp-44A1, cysl-2, cysl-3, cysl-4, cyts-1, D1005.5, D1007.8, D1007.9, D1022.2, D1022.3, D1025.1, D1025.10, D1025.11, D1044.5, D1044.7, D1046.2, D1046.4, D1054.10,
D1054.3, D1079.1, D1086.12, D1086.7, D1086.8, D2005.3, D2005.6, D2007.1, D2007.2, D2023.4, D2024.4, D2030.2, D2030.3, D2030.7, D2062.4, D2085.7, D2096.12, D2096.5, D2096.7, dac-1, dach-1, dad-1, daf-1, daf-10, daf-11,
daf-12, daf-19, daf-3, daf-38, daf-4, daf-41, daf-6, daf-7, daf-8, dagl-2, damt-1, dao-3, dap-1, dars-1, dars-2, daz-1, dbd-13, dbd-14, dbd-3, dbd-6, dbd-8, dbd-9, dbn-1, DC2.5, dcaf-13,
dcap-1, dcar-1, dct-13, dct-14, dct-15, dct-16, dct-18, dct-5, dct-7, dct-9, ddi-1, ddl-2, ddn-3, ddo-2, ddr-2, ddx-17, ddx-19, ddx-23, ddx-46, ddx-52, deb-1, decr-1.1, decr-1.2, deg-3, degl-1,
del-1, del-2, del-4, del-5, del-9, delm-1, delm-2, dex-1, dgk-3, dgn-1, dgn-3, dgtr-1, DH11.5, dhc-3, dhc-4, dhcr-24, dhcr-7, dhgd-1, dhhc-10, dhhc-12, dhhc-13, dhhc-2, dhhc-4, dhhc-7, dhod-1,
dhp-1, dhps-1, dhs-1, dhs-11, dhs-20, dhs-24, dhs-5, dhs-8, die-1, dif-1, djr-1.2, dkc-1, dlc-2, dlc-3, dlc-4, dlgr-1, dli-1, dlk-1, dma-1, dmd-10, dmd-3, dmd-4, dmd-8, dmsr-11, dmsr-12,
dmsr-13, dmsr-14, dmsr-16, dmsr-5, dmsr-7, dmsr-8, dna-2, dnbp-1, dnc-1, dnc-3, dnc-5, dnj-10, dnj-11, dnj-12, dnj-13, dnj-15, dnj-17, dnj-20, dnj-22, dnj-23, dnj-25, dnj-27, dnj-28, dnj-3, dnj-8,
dnsn-1, dock-11, dod-18, dod-19, dod-20, dod-21, dod-22, dod-6, dog-1, dohh-1, dom-3, dop-1, dop-2, dop-5, dop-6, dos-2, doxa-1, dpf-1, dpf-2, dpf-3, dpf-5, dpf-7, dph-1, dph-2, dph-5,
dpm-1, dpm-3, dpy-13, dpy-20, dpy-21, dpy-22, dpy-28, dpy-5, dpy-6, dpy-7, dpy-8, drap-1, drd-5, drd-50, drh-1, drh-3, drn-1, dro-1, droe-4, drr-2, drsh-1, dsb-2, dsc-1, dscc-1, dsh-1,
dsl-4, dss-1, duo-1, duo-3, duxl-1, dxbp-1, DY3.8, dyf-17, dyf-19, dyf-2, dyf-3, dyf-4, dyf-5, dyf-7, dylt-1, dyn-1, E01A2.8, E01G4.5, E01G4.6, E01G6.1, E02A10.3, E02C12.10, E02C12.11, E02C12.12, E02C12.9,
E02D9.1, E02H1.1, E02H1.5, E02H1.6, E02H4.2, E02H4.4, E02H9.1, E02H9.3, E02H9.7, E02H9.9, E03H12.5, E03H4.2, E03H4.4, E04F6.10, E04F6.6, E04F6.8, eak-3, ears-2, eat-16, eat-2, eat-5, ebax-1, ebp-3, ech-2, ecps-2,
EEED8.2, EEED8.4, eef-1B.1, eel-1, eelo-1, efa-6, efn-3, efn-4, EGAP1.1, EGAP9.3, EGAP9.4, egas-1, egc-1, egg-4, egg-5, egg-6, egl-10, egl-13, egl-15, egl-17, egl-18, egl-21, egl-26, egl-30, egl-36,
egl-38, egl-44, egl-45, egl-5, egl-6, egl-8, egl-9, egli-1, egrh-1, egrh-2, egrh-3, ehn-3, ehs-1, eif-1, eif-2alpha, eif-2Bbeta, eif-2D, eif-2gamma, eif-3.I, eif-3.J, ekl-1, ekl-5, elac-2, elc-1, elf-1,
ell-1, elo-1, elo-2, elo-3, elo-6, elo-7, elo-9, elpc-3, elpc-4, elt-4, elt-6, elt-7, emb-27, emb-4, emc-1, emc-3, emc-5, emc-6, emre-1, endu-1, enee-1, enpl-1, enri-1, ensa-1, ent-1,
ent-2, ent-4, ent-6, ent-7, eor-2, epac-1, epg-3, epg-8, ephx-1, eps-8, ercc-1, erg-28, erh-1, eri-1, eri-6, eri-7, ero-1, erp-44.3, ess-2, etfa-1, etfm-1, ethe-1, etr-1, ets-10, ets-4,
ets-6, eva-1, evl-14, evl-20, exc-12, exc-13, exc-15, exc-4, exo-3, exos-2, exos-4.1, exos-7, exp-2, eya-1, eyg-1, E_BE45912.2, F01D5.1, F01D5.2, F01D5.5, F01E11.17, F01F1.11, F01F1.14, F01G10.10, F01G10.6, F01G10.9,
F01G12.1, F01G12.18, F01G4.4, F02A9.7, F02C12.1, F02C9.1, F02D10.3, F02D8.4, F02D8.9, F02E11.7, F02E9.1, F02E9.3, F02E9.7, F02H6.6, F07A11.1, F07A11.4, F07A11.5, F07B10.4, F07B7.14, F07C3.3, F07C6.4, F07C6.6, F07D3.3, F07E5.12, F07E5.4,
F07E5.5, F07E5.7, F07E5.9, F07F6.2, F07G11.7, F07G6.2, F07G6.9, F07H5.13, F07H5.7, F08A7.1, F08A8.8, F08B12.4, F08B4.3, F08D12.12, F08D12.2, F08D12.3, F08D12.4, F08F1.3, F08F1.4, F08F1.9, F08F3.1, F08F3.8, F08F8.10, F08F8.6, F08F8.9,
F08G12.1, F08G12.5, F08G2.4, F08G2.5, F08G2.8, F09A5.3, F09B12.3, F09B12.5, F09B9.5, F09C11.1, F09C6.12, F09C6.13, F09C6.3, F09D12.2, F09E5.7, F09F7.5, F09F7.6, F09F9.1, F09G2.8, F09G8.10, F09G8.5, F09G8.7, F10A3.11, F10A3.12, F10A3.16,
F10A3.4, F10B5.2, F10C1.1, F10C1.9, F10D11.2, F10D7.5, F10E7.2, F10E7.5, F10E7.6, F10E9.3, F10G2.1, F10G7.5, F10G7.6, F10G8.1, F10G8.2, F11A10.6, F11A5.9, F11C1.10, F11C7.7, F11D11.21, F11D11.6, F11D5.5, F11E6.10, F11E6.4, F11E6.6,
F12A10.1, F12A10.8, F12E12.12, F12E12.2, F12E12.6, F13A2.10, F13A2.2, F13A2.3, F13A7.1, F13A7.12, F13A7.7, F13B12.2, F13B12.3, F13B12.4, F13B6.2, F13B9.2, F13C5.3, F13E6.2, F13E9.13, F13E9.5, F13G3.10, F13H10.1, F13H6.4, F13H8.11, F14B6.4,
F14B6.6, F14D2.11, F14D2.14, F14D2.8, F14D7.1, F14D7.12, F14D7.8, F14E5.8, F14F3.4, F14F7.5, F14F7.7, F14F8.14, F14F9.3, F14F9.6, F14F9.8, F14H12.3, F14H12.8, F14H3.14, F14H3.15, F14H3.3, F15A4.10, F15B9.11, F15B9.6, F15D3.4, F15D3.5,
F15D4.4, F15E6.4, F15E6.9, F15G9.1, F15G9.2, F15G9.5, F15H10.5, F15H10.8, F15H10.9, F16A11.1, F16B12.1, F16B12.5, F16B3.2, F16B4.2, F16B4.4, F16B4.6, F16C3.1, F16C3.4, F16F9.1, F16G10.10, F16G10.11, F16G10.13, F16G10.3, F16G10.7, F16G10.8,
F16G10.9, F16H6.8, F16H6.9, F17A9.5, F17B5.4, F17C11.13, F17C11.4, F17C8.7, F17C8.9, F17E9.3, F17E9.5, F18A1.1, F18C5.5, F18E2.15, F18E3.12, F18E3.13, F18E9.7, F19B10.1, F19B10.4, F19B2.6, F19C7.4, F19C7.6, F19D8.2, F19F10.8, F19G12.4,
F19G12.8, F19H6.5, F20A1.2, F20B6.6, F20C5.5, F20C5.6, F20D12.7, F20D6.10, F20D6.12, F20E11.5, F20G2.3, F20G2.6, F21A3.2, F21A3.3, F21A3.4, F21C10.10, F21C10.3, F21C10.4, F21C10.6, F21D12.3, F21D5.4, F21D5.9, F21D9.2, F21D9.3, F21E9.2,
F21F3.2, F21F3.7, F21F8.5, F21G4.1, F21G4.3, F21H12.3, F21H7.2, F22B3.5, F22B5.10, F22B5.6, F22B8.3, F22D3.5, F22D6.15, F22E12.1, F22E5.11, F22E5.17, F22E5.2, F22E5.21, F22E5.6, F22E5.7, F22E5.8, F22E5.9, F22F1.3, F22F4.4, F22G12.3,
F22G12.4, F22G12.8, F22H10.2, F22H10.4, F22H10.5, F22H10.6, F23A7.8, F23B12.1, F23B2.7, F23C8.1, F23C8.13, F23C8.3, F23C8.8, F23D12.1, F23D12.4, F23D12.8, F23F1.10, F23F1.5, F23F1.6, F23G4.1, F23H11.4, F23H11.7, F23H12.7, F25A2.1, F25B3.2,
F25B4.4, F25B5.6, F25D1.5, F25D1.8, F25E2.2, F25E5.1, F25E5.2, F25G6.8, F25G6.9, F25H2.7, F25H5.7, F25H5.8, F26A1.14, F26A1.8, F26A3.1, F26A3.7, F26B1.5, F26B1.8, F26C11.1, F26D10.13, F26D11.1, F26D11.12, F26D11.4, F26D2.15, F26E4.4,
F26F12.2, F26F12.3, F26F2.1, F26F2.11, F26F2.8, F26F4.12, F27B3.7, F27C1.3, F27C1.4, F27C8.3, F27D4.8, F27D9.12, F27D9.3, F27D9.4, F27E5.8, F28A10.4, F28A10.7, F28A10.8, F28B1.2, F28B1.4, F28B1.9, F28B12.1, F28B12.6, F28B3.1, F28B3.10,
F28C1.1, F28C10.1, F28C10.4, F28C6.5, F28D1.6, F28E10.4, F28F5.4, F28F5.6, F28F8.7, F28F9.2, F28G4.2, F28G4.4, F28H6.6, F28H6.7, F28H7.2, F28H7.3, F29A7.3, F29A7.4, F29A7.5, F29B9.1, F29B9.11, F29B9.12, F29B9.7, F29B9.8, F29D10.1,
F29D10.2, F29G6.1, F29G9.1, F30A10.11, F30A10.13, F30A10.14, F30A10.2, F30F8.1, F30F8.10, F31A3.3, F31A3.5, F31A9.2, F31C3.6, F31D4.2, F31D4.5, F31D5.2, F31E3.12, F31E3.2, F31E9.3, F31F4.1, F31F4.17, F32A11.1, F32A5.4, F32A7.8, F32B4.1,
F32B4.5, F32B4.8, F32B5.1, F32D1.7, F32D8.11, F32D8.14, F32D8.15, F32D8.3, F32D8.5, F32D8.7, F32E10.5, F32E10.8, F32E10.9, F32G8.2, F32H2.10, F32H2.11, F32H2.6, F32H2.7, F32H5.1, F33A8.4, F33A8.7, F33C8.2, F33D11.1, F33D11.2, F33D11.7,
F33D4.4, F33E2.10, F33E2.4, F33E2.7, F33G12.3, F33H2.2, F34H10.3, F35A5.1, F35A5.2, F35A5.8, F35B12.10, F35B3.7, F35C11.4, F35C11.6, F35C5.4, F35C8.5, F35C8.8, F35C8.9, F35D2.1, F35D2.2, F35D2.3, F35E12.10, F35E12.2, F35E2.5, F35E8.4,
F35E8.9, F35F10.10, F35F10.13, F35F11.2, F35G12.12, F35G2.5, F35H10.5, F35H12.7, F35H8.1, F35H8.2, F36A2.10, F36A2.11, F36A2.7, F36A4.1, F36A4.11, F36A4.2, F36D1.13, F36D1.14, F36D1.15, F36D1.5, F36D1.9, F36D3.1, F36D3.16, F36D3.4, F36D3.8,
F36D4.7, F36F2.1, F36F2.2, F36H1.11, F36H12.10, F36H12.13, F36H12.3, F36H12.9, F36H5.12, F36H5.14, F36H5.8, F36H9.1, F36H9.7, F36H9.8, F37A4.1, F37A4.2, F37A4.4, F37A4.5, F37A8.1, F37A8.5, F37B12.1, F37B12.3, F37C12.14, F37C4.5, F37F2.2,
F38A1.6, F38A5.8, F38A6.4, F38A6.5, F38B2.2, F38B2.3, F38B6.2, F38B6.7, F38B6.8, F38B7.10, F38B7.2, F38C2.1, F38C2.4, F38C2.7, F38E1.10, F38E1.11, F38E1.3, F38E1.6, F38H4.4, F38H4.6, F39B2.3, F39E9.14, F39E9.7, F39F10.2, F39F10.3,
F39F10.4, F39G3.4, F39H11.1, F39H12.3, F39H2.3, F40B5.2, F40C5.1, F40E12.1, F40E12.2, F40E3.7, F40F12.3, F40F8.11, F40F8.12, F40F8.3, F40F9.10, F40G12.2, F40G12.4, F40G12.9, F40G9.14, F40G9.15, F40G9.17, F40G9.18, F40G9.7, F40H3.3, F41B5.12,
F41C3.11, F41C3.2, F41C3.7, F41C3.8, F41C6.3, F41C6.6, F41C6.7, F41D3.11, F41D3.9, F41E6.15, F41E6.5, F41E6.8, F41E7.9, F41F3.3, F41F3.8, F41G3.10, F41G3.19, F41G3.2, F41G3.20, F41G3.3, F41G3.5, F41G4.4, F41G4.7, F41G4.8, F41H10.12,
F41H10.3, F41H8.1, F41H8.2, F42A10.5, F42A10.6, F42A10.9, F42A6.6, F42A9.3, F42A9.7, F42A9.9, F42C5.4, F42C5.5, F42C5.9, F42F12.4, F42G4.2, F42G4.5, F42G4.6, F42G4.7, F42H10.2, F42H10.3, F43C1.5, F43C11.1, F43C11.10, F43C11.11, F43C11.2,
F43C11.8, F43C9.1, F43D2.3, F43D2.6, F43E12.1, F43G6.10, F43G6.17, F43G6.4, F43G6.7, F44A6.3, F44B9.5, F44B9.8, F44B9.9, F44D12.10, F44D12.16, F44D12.19, F44D12.8, F44E2.3, F44E2.4, F44E2.6, F44E2.8, F44E5.4, F44E5.5, F44E7.12, F44E7.3,
F44E7.7, F44E7.9, F44F4.10, F44F4.15, F44F4.9, F45D11.1, F45D11.14, F45D11.15, F45D11.16, F45D3.2, F45E1.1, F45E1.5, F45E10.2, F45E12.6, F45E4.18, F45E4.5, F45F2.9, F45G2.7, F45G2.8, F45H10.2, F45H10.5, F46A8.6, F46A8.7, F46A8.8, F46A9.2,
F46B3.14, F46B3.15, F46B3.23, F46B3.7, F46B3.8, F46B3.9, F46B6.10, F46B6.2, F46B6.5, F46B6.6, F46B6.9, F46C3.2, F46C3.7, F46C5.1, F46C5.7, F46C8.1, F46C8.8, F46E10.3, F46F11.7, F46F11.8, F46F3.3, F46F5.1, F46F5.10, F46F5.13, F46F5.15,
F46F5.16, F46F5.5, F46F5.8, F46G11.2, F46H5.2, F46H5.4, F46H5.5, F47B10.6, F47B10.8, F47B3.5, F47B3.6, F47B7.3, F47B7.6, F47B8.13, F47B8.14, F47B8.3, F47B8.4, F47C12.6, F47C12.7, F47D12.3, F47E1.17, F47E1.2, F47E1.5, F47F2.3, F47F6.4,
F47G3.1, F47G3.4, F47G9.4, F47G9.6, F48A11.2, F48A9.1, F48A9.2, F48B9.1, F48B9.3, F48C1.9, F48E3.2, F48E3.9, F48E8.3, F48E8.4, F48E8.8, F48F7.5, F48F7.6, F48G7.12, F49A5.10, F49B2.6, F49C12.11, F49C12.15, F49C12.2, F49C12.3, F49C12.4,
F49C5.10, F49C5.3, F49C5.5, F49D11.11, F49D11.2, F49D11.3, F49D11.7, F49E10.2, F49E11.7, F49E8.6, F49F1.10, F49F1.5, F49F1.8, F49H12.2, F49H6.12, F49H6.8, F52B10.3, F52C12.6, F52C6.12, F52C6.14, F52C9.3, F52C9.5, F52D10.2, F52D10.4, F52D10.6
